Organism: Homo sapiens
Source: miEAA, miRPathDB GO Biological process mature

microRNAs (7):
- hsa-miR-149-5p
- hsa-let-7c-3p
- hsa-miR-548aq-3p
- hsa-miR-548aj-3p
- hsa-miR-548ae-3p
- hsa-miR-615-3p
- hsa-miR-548x-3p

microRNA set: CRD-mediated mRNA stabilization
